Disease: left ventricular failure
Species: Saccharomyces cerevisiae S288C
Database: Alliance of Genome Resources disease annotations
Description: A congestive heart failure that is characterized by dysfunction of the left ventricle, resulting insufficient delivery of blood to vital organs.
Identifier: DOID:0051064
Synonyms: left heart failure; left ventricular dysfunction; left ventricular dysfunctions
Parent terms: is a Ventricular Dysfunction
Evidence codes: IEA electronic annotation

Associated genes (5):
- CIT1 (citrate (Si)-synthase CIT1): marker via orthology, IEA based on Cs (Rno)
- CIT2 (citrate (Si)-synthase CIT2): marker via orthology, IEA based on Cs (Rno)
- CIT3 (citrate (Si)-synthase CIT3): marker via orthology, IEA based on Cs (Rno)
- YJL070C (metallo-dependent hydrolase superfamily protein): implicated via orthology, IEA based on AMPD1 (Hsa)
- AMD1 (AMP deaminase): implicated via orthology, IEA based on AMPD1 (Hsa)
